Organism: Candida albicans SC5314
Source: Gene Ontology annotations
Aspect: biological process
Evidence codes: IEA electronic annotation

Genes annotated directly (1):
- KEX2 (kexin): acts upstream of or within, IEA

GO term: protein autoprocessing
Processing which a protein carries out itself. This involves actions such as the autolytic removal of residues to generate the mature form of the protein.
Identifier: GO:0016540
Parent terms: is a protein processing
